Type 1 diabetes mellitus_T lymphocyte_GSE10586
Homo sapiens, Harmonizome dataset GEO Signatures of Differentially Expressed Genes for Diseases

Study: GSE10586
Link: http://www.ncbi.nlm.nih.gov/geo/query/acc.cgi?acc=GSE10586
Set type: disease perturbation
Association: gene-disease associations by differential expression of gene following disease perturbation
Measurement: gene expression by microarray

Increased expression (300):
RPE65, AKAP14, ZNF99, LOC400590, ZNF233, LOC285740, TRDN, DNAH6, PPFIBP1, NPAS2, LCTL, BICRA, RXFP3, SPTLC3, ZNF543, ZNF311, CLCN5, MS4A2, ADAM2, PKHD1, LINC00320, FBXL21P, HECW1-IT1, FLJ20712, BTC,
VNN1, SRSF11, CDR1, TM4SF1, LOC157740, LINC00682, PIP4K2B, GJA1, MEIS1, LOC400655, XKRY, PTGFRN, TKTL2, TMEM52B, KRTAP9-9, KRT12, MECOM, PABPC5, TAS2R19, ALDH1A2, OR2B2, CD163, MIR4296, COL12A1, CFAP20DC,
RNF152, ADAMTS19, MIR137HG, MC2R, HAS2, LINC00305, PSMG4, MACC1, SLC35E4, NUP62CL, ATP1B3, AARSD1, CORIN, CXCL6, APCS, HEPACAM2, SPATS2L, CH25H, SLC8A1, ZNF423, COX7B2, SLCO6A1, TMEM31, PCLO, LRRTM4,
FLJ13744, DNM1P41, LINC00572, FLJ43944, SGMS2, SSTR1, RP1, DCC, LINC00636, MGC2889, GABRA6, PRKD1, KCNT2, ASZ1, ANXA10, PKD2L2, ANKRD50, TWIST2, TAC1, DIO1, HEPH, SI, ZPLD1, B3GALNT2, MEF2C,
PHF21B, FGG, TRAV12-2, CEACAM8, DACH1, LOC100132661, PIH2, LALBA, CYP2C8, VENTXP1, THBD, RAI1, UNC93A, LOC440346, ROBO1, OR2B3, GPR37, TAF13, PPEF2, B3GNT7, NDUFAF8, NBPF4, CRISP2, PCDH7, SMARCA1,
CLGN, MYO3A, HMGCLL1, GALNTL6, CHML, TMEM102, CCDC136, RBM24, SPRED1, SPACA1, CCN4, CPM, CLLU1, DNTT, SLC25A31, PROCA1, BMPER, LOC100506325, LOC729307, CSHL1, FAM78B, SLC35F4, MMP21, TFPI2, WNT5A,
LOC100507419, LOC283484, NID2, LOC100506691, EARS2, MTA3, SLC18A1, SLC25A42, DNALI1, SLC10A7, CYP3A43, DCLK3, RUNX1, OR2W1, LRRTM1, PLD5, ARSB, LOC100506071, NRK, TSKS, MMRN1, APRG1, OR7E156P, RSPO3, CRABP1,
SPATA12, LY6H, TEDAR, ZNF462, PLP1, SH3GL1P1, ADGRF5, MUSTN1, AQP9, LINC02912, LOC729324, KCNH8, LIN28B, GPSM1, TCF3, TRIM55, CACHD1, FBXO16, LOC147791, INHBA-AS1, LUM, RAG1, KRTAP9-4, KIF5B, MRTFB,
ASB5, KCNA4, PAWR, LHX4, DAZAP1, ABI3BP, CAPN6, MAP3K20, SERPINB4, ADGRA3, CCN2, TCF4, PSG11, SERTM1, TAF8, TDH, OCLM, CCDC81, TLR8, SORCS1, DAZ3, OR2J2, H2BW2, GGT6, LOC100507547,
DIRAS2, MEGF10, GRIA4, FPR2, DLGAP1-AS2, PCED1A, ANO3, GTF2F2, LOC400654, LINC00323, OTP, ANTXRL, OTX2, LRIG3, CYB5R5, ZNF732, ZNF518B, FBXO41, SPOCD1, DEPTOR, ADCK1, ZNF865, LOC100507194, CTNNB1, PRDM13,
SDR9C7, RHPN2, PARM1, PCP2, IFNA4, VSTM2A, CLEC3A, IQCF4P, SMG7-AS1, CYB5R2, PECAM1, ULBP3, LOC100130458, NAT2, ZNF29P, TAS2R16, MRPS11P1, SCG2, ARGLU1-DT, PPL, PPM1L, RBM26-AS1, FGF12, OR5AK4P, TMEM242,
MYBBP1A, RXFP1, TPH1, CALHM4, MLNR, NRDE2, DAOA, DAOA-AS1, EML1, CAPN14, SLC17A8, PRKAG3, KRTAP2-2, GSC2, RNF187, B3GNT5, ENPP6, HDAC7, SETMAR, SCN1A, ZFHX4-AS1, NSD1, METTL21C, PRO2949, ZNF484

Decreased expression (300):
LIFR, RPF1, LOC653602, BTBD16, TCEAL7, SUSD5, GPR82, LOC642426, MSMB, LOC100507201, CHRNA1, VN1R1, SNX7, CCDC102A, PCDH10, WDR31, TEF, ZNF396, CPO, LOC100130548, ESYT3, TAT, TMEM231, KRT40, JAKMIP2-AS1,
ATP13A5, SACS-AS1, SRRM3, LMOD3, RARRES1, CNTNAP4, H4C8, CHIAP2, CR1L, NAALADL2-AS3, MAGI2-AS3, NCAM1, ZNF713, RERE, PLCB4, CRISPLD2, MARCKS, ZFP42, L2HGDH, SAXO1, ANKRD30B, PFKP, SMOC2, SATB2-AS1, BCORP1,
RNASE11, AMZ1, FXYD4, EPN2, CD99L2, ATP6V0A1, OTUD7B, NAV1, MORN2, C15orf62, LINC00317, OPRK1, ANKRD52, CMTM2, CLVS2, DOK6, CLDN18, MCHR1, CCL18, DNAI1, CAPS2, SH3PXD2A, SERPINB2, POM121L9P, GFAP,
PDE10A, UGT2B4, DNAH7, ARHGEF28, CRYBA2, AKR1C1, EIF4G2, DIRC1, BCO2, DEFB119, CCDC196, LOC100288721, A2M, TRAF3IP2, CALCR, LPAR1, RHOJ, NAB2, SNCAIP-AS3, LCA5L, ASPG, ANKK1, RALGPS1, FABP6, LINC00690,
LOC100129112, CST11, ESRP1, IL31RA, NLRC4, EDNRA, LOC100506718, WDR72, FLJ41757, LASP1NB, CFAP91, OFCC1, ALPP, LILRB4, ZNF355P, KLK2, GLS2, RB1-DT, IST1, VOPP1, NRG2, SPAG11A, FBN1, MGC15885, FPR1,
PALMD, AFF2, CTXN3, C10orf126, CYP2A7P1, LOC139061, OR8G2P, PDGFB, PDPN, COL6A5, DAZL, SRSF12, LOC375196, CDC42EP5, ATP1A4, DSG2, PCDHA2, LINC00518, CRB2, CNR1, TREML3P, LINC00471, VWDE, MAGEB1, GPX2,
FASLG, FGR, CCDC148, GPR173, ZNF215, CD8B, ABCB5, PWP2, FRZB, ZIM3, GABRB3, UMOD, ACOXL, MIR205HG, LOC51145, OR10H2, TMEM26, GPR158, ST18, IAPP, DMC1, HMGB3P19, ESX1, SYCP2L, TMEM67,
OVOL2, MUC15, PSG1, ACVRL1, DCTN1-AS1, SCIN, CRACDL, TBX5-AS1, KANK1, CYP17A1, IZUMO1, LYG2, PTPN21, LIN7A, ADH1C, S100A9, CRMA, PIWIL2, KLF17, CRYBG2, SYNPO2L, LOC100128176, ANKRD7, SOAT2, XG,
JAG1, FHL5, PPP4R3C, SIGLECL1, B3GALNT1, IGF2BP1, AASS, ANO2, ENDOU, SRGAP1, ADGRE3, DPY19L2P3, DCLK1, OMP, PILRA, ALPL, CREB3L3, DEPDC4, LOC283140, APOA5, MFAP5, NOS1AP, IHO1, CLCA3P, ERVMER61-1,
LINC00555, S100B, CLEC4C, ENTPD3, F11R, FRK, PTTG2, SLC25A4, PITPNM3, MMP1, TBATA, ZNF705G, TCEAL9, HHIP-AS1, PTGDR, GLYATL2, OR5H1, MMP8, GRIA1, LPAR3, CCL8, MED24, FBP2, MELTF, PDGFA,
RRBP1, KRT19, ANKRD1, FCRL5, JAM2, PAX7, PAGE4, RAVER2, RBP4, LOC400940, ALDH3B2, EYA4, WNT2B, ZBTB8B, CAMKK1, GABRG3, CYP2E1, MUSK, ZNF71, MTARC2, ABCA6, SLC7A14, PPP1R9A, FBXO27, WWC1,
PIPOX, MIA2, LRP5, NPC1L1, SPTB, KLHL14, INSM2, DLEU7-AS1, OR1J4, CLRN1, PKD1L1, GNG3, ADAT3, FSHR, MEIS2, SGCD, CSTL1, SAMD13, SCUBE2, CTAGE1, LGALS13, VWA3B, CNTN6, MAGEE2, DDX53
